Organism: Sus scrofa
Source: Gene Ontology annotations
Aspect: biological process
Evidence codes: IEA electronic annotation

Genes annotated directly (2):
- ANK2 (ankyrin 2): involved in, IEA
- RYR2 (ryanodine receptor 2): involved in, IEA

GO term: regulation of SA node cell action potential
Any process that modulates the frequency, rate or extent of action potential creation, propagation or termination in an SA node cardiac myocyte. This typically occurs via modulation of the activity or expression of voltage-gated ion channels.
Identifier: GO:0098907
Synonyms: regulation of SA node cardiac muscle cell action potential; regulation of SAN cardiac muscle cell action potential; regulation of sinoatrial node cardiac muscle cell action potential
Parent terms: is a regulation of cell communication; is a regulation of cardiac muscle cell action potential
Regulates: regulates SA node cell action potential
